5'-(N(7)-methyl 5'-triphosphoguanosine)-[mRNA] diphosphatase activity
Candida parapsilosis CDC317, Gene Ontology annotations

Catalysis of the reaction: a 5'-end (N2,N2,N7-trimethyl 5'-triphosphoguanosine)-ribonucleoside in mRNA + H2O = a 5'-end diphospho-ribonucleoside in mRNA + 2 H+ + N7-methyl-GMP. Can also use (N7-methyl 5'-triphosphoguanosine)-ribonucleoside in mRNA as a substrate.

Identifier: GO:0140932
Synonyms: m(7)GpppN m(7)GMP phosphohydrolase activity; m(7)GpppX diphosphatase activity; m(7)GpppX pyrophosphatase activity
Parent terms: is a pyrophosphatase activity
Aspect: molecular function
Evidence codes: IEA electronic annotation

Genes annotated directly (1):
- CPAR2_300400 (5'-(N(7)-methyl 5'-triphosphoguanosine)-(mRNA) diphosphatase): enables, IEA
